Organism: Homo sapiens
Source: MSigDB 2026.2.Hs, GO molecular function

Members (8):
- SETD5 (SET domain containing 5)
- PRDM2 (PR/SET domain 2)
- PRDM16 (PR/SET domain 16)
- EHMT1 (euchromatic histone lysine methyltransferase 1)
- SETDB1 (SET domain bifurcated histone lysine methyltransferase 1)
- ASH1L (ASH1 like histone lysine methyltransferase)
- EHMT2 (euchromatic histone lysine methyltransferase 2)
- MECOM (MDS1 and EVI1 complex locus)

Set: GOMF_HISTONE_H3K9_MONOMETHYLTRANSFERASE_ACTIVITY
histone H3K9 monomethyltransferase activity
Exact source: GO:0140948
